# ZNF131 (zinc finger and BTB domain containing 35)

Organism: Homo sapiens
Source: ChEA3 tissue library, liver
Content: genes co-expressed with the factor in samples of this tissue

Co-expressed genes (300):
HNRNPU, C5orf34, SASS6, EDRF1, NVL, TTF2, TAF1, TCERG1, MED17, CTD-2116N17.1, ICE1, CLSPN, CTDSPL2, GINS4, CSNK1A1, CEP295, CDC14A, ESCO2, POLA1, AGO2, HSPA14, STRBP, NUP107, LRP8, WRN,
SUZ12, RFWD3, USP49, HAUS2, NCBP3, SMG1P2, XPO1, SGO1, GRPEL2, CENPN, ANKRD36, HELLS, STIL, RBM12B, ZNF845, EXO1, ODF2, CREB1, LHX4, MGA, CSNK1G1, DONSON, CCT5, NUP160, IK,
PRKX, ZNF200, LARS1, RP11-849H4.2, SLC16A6P1, ZNF891, DTL, SMG1P6, KNTC1, GART, MRE11, DHX57, HUWE1, PPP2R2B, RBBP4, CASP8AP2, TOPBP1, CWF19L1, ZNF567, CTD-2026D20.3, FOXL2NB, FUBP1, ERI1, NIPBL, NPM1,
SPIN4, OBI1, RRM1, CSPG4P13, SPDL1, PARG, NCAPD2, MSH2, XRCC2, METTL6, HNRNPA2B1, GCC2, SMCHD1, ARHGAP11B, BRIX1, TICRR, U2SURP, SET, KCNK15, AUNIP, ZWILCH, KCNJ12, BMS1, BTBD3, RLIM,
TRIP13, WASHC2C, SBNO1, RICTOR, KRT18P31, IQCC, AHCTF1, BEND3P1, PPP1R12A, HASPIN, CNOT10, AMZ1, CRTC3, HNRNPC, ZNF708, CEP135, TMEM209, BICD1, STXBP5, RSRC2, NOL8, GPATCH2L, CDC6, CDK2, NAA25,
BLM, INO80, FANCB, TTBK2, CDYL2, ZNF267, ZNF154, NUP205, DNAAF4, LRRC58, KIF23, CLASP2, FAM13B, RAD1, BRCA1, DNAJC9, TUBA1B, RANBP2, PRKDC, SON, MCPH1, FANCI, ZBED5, USP1, AC011043.2,
AC011841.1, CCDC138, EZH2, HAUS6, MARK1, UBE2Q2P2, CHAF1A, RPS6KB1, FAM216A, ANKRD36C, USP10, ZSCAN32, ZFR, RAPGEF6, MATR3, UBR5, EIF2S3, OXCT1, RIMKLB, SRSF10, FIGNL1, ERCC6L, SYNM, OIP5, ARK2N,
SF3B3, KIF27, ATAD2B, ANKLE2, ZNF605, LRRC8B, RP11-551L14.4, RP11-564D11.3, ANAPC1, LRRC37B, ZNF519, BRIP1, PUS7L, ZYG11A, MMS22L, HNRNPR, KIF14, ITPR1, USP37, SENP1, ZCCHC7, PAX9, PA2G4, DBF4, CEBPZ,
SUV39H1, ZNF207, KLHL18, MCM2, PARGP1, HEATR1, TMEM231, SLC6A17, CENPF, TAF1A, CPSF6, PRIM2, ROCK1, NCAPG2, PAXBP1, POLQ, LDHB, RP3-449O17.1, LRP2BP, LCORL, NAA15, SMC2, EPRS1, SLC16A6, GEMIN5,
PALB2, RCC1, MTF2, ARIH2, ORC3, ZNF286B, LMNB1, NCBP1, ORC1, RAD51, RP11-170L3.4, NDC1, HNRNPA1P68, CHRNA5, HNRNPK, CHAF1B, RRN3P2, DYNC1H1, RP11-252A24.2, FAM53C, SMC1A, FKBP4, RACGAP1, NCAPD3, ZMYM4,
NSD3, RIF1, TINCR, CIP2A, LSM11, DNMT1, DNM1P51, CENPK, ALG10, SMARCA5, ZNF137P, UHRF2, RP11-55J15.2, HOXC13, CCSAP, STK4, ZNF544, KANSL2, GMPS, USP3, RAB40A, NUP188, TCOF1, SLC71A3P, SPECC1L-ADORA2A,
AMMECR1L, ATCAY, MTBP, DNAJB13, CCNF, ZNF571, ARID2, RP11-275F13.3, BRI3BP, WDR76, WDHD1, USP34, SMC3, ZNF573, CCNT1, HLA-L, ZNF714, SMC4, RP11-213G2.1, ZNF525, KIF18A, TMEM67, MCTP2, ERCC8, NUP133
